Organism: Candida albicans SC5314
Source: Candida Genome Database phenotype annotations

Genes whose perturbation gives this phenotype (2):
- DAC1 (Dac1p): null, homozygous diploid, classical genetics PMID:11298769; null, homozygous diploid, classical genetics PMID:21700702
- NAG1 (Nag1p): null, homozygous diploid, classical genetics PMID:11298769; null, homozygous diploid, classical genetics PMID:21700702

Phenotype: utilization of carbon source: absent (GlcNAc)
Parent terms: is a utilization of carbon source: absent
